Organism: Homo sapiens
Source: Probes & Drugs

Targets (5):
- THRB (thyroid hormone receptor beta): biochemical pActivity 4.4
- KMT2A (lysine methyltransferase 2A): biochemical pActivity 4.3
- MEN1 (menin 1): biochemical pActivity 5.0
- RORC (RAR related orphan receptor C): biochemical pActivity 5.0
- TDP1 (tyrosyl-DNA phosphodiesterase 1): biochemical pActivity 4.35

Compound: AMARANTH
